Pathway: Ub-specific processing proteases
Species: Rattus norvegicus
Database: Reactome, Enrichment Map gene sets
Identifier: 10185801
Note: members projected from human orthologs

Genes (155):
Wdr48, Ikbkg, Atxn7, Smurf2, Ccp110, Mul1, Usp29, Usp11, Tnks2, Usp22, Usp17l, Rnf128, Ccna2, Ide, Psmd7, Usp20, Rig1, Stam2, Usp24, Usp37, Usp16, Adrm1, Usp21, Ruvbl1, Tomm70,
Polb, H2ac18, Taf9b, Axin1, Psmb1, H2ac25, Mat2b, Tp53, Usp7, Wdr20, Psmb6l1, Nfkbia, Otub1, Fkbp8, Psmd13, Taf10, Pten, Psmb2, Birc2, Smad3, Usp25, LOC147996909, Psmb7, Usp28, Tomm20,
Usp8, Ubbl1, Usp13, Ccna1, Ifih1, Tnks, Cdc25a, Arrb1, Psma7, Rce1, Smad7, Ar, Psmb6, Mdm2, Skp2, Psmd6, Clspn, Usp12, Vdac2, Usp10, ENSRNOG00000062927, Usp34, Rps27a, Psmc6, Tada3,
Psma2, Usp33, Psma4, Cdc20, Psma1, Vdac3, Psmc2, H2aj, Usp42, Birc3, Usp26, Hif1a, Psmb3, Trrap, Cftr, Arrb2, Usp47, Vdac1, Map3k7, Psmd12, Suds3, Psmd14, Myc, Psmd11, Adrb2,
Usp5, Ripk1, Psmd8, Usp48, Psmc3, Usp19, Ptrh2, Usp18, Psmc4, Psmd2, Siah2, Traf6, Psmd3, Foxo4, Smad2, Psmb4, H2ac10, Smad1, ENSRNOG00000064803, Ubb, Usp30, Hgs, Mdm4, Cyld, H2ac4,
Usp3, Psma6, Psma3, Psmd1, Tab1, Usp2, Becn1, Usp44, Usp17l8, Usp14, Rnf123, Psmc1, Rnf146, Keap1, Ubc, Il33, Psma5, Ufd1, Tgfbr1, Traf2, Gata3, Axin2, Ddb2, Snx3, Kat2a,
Psmc5, Tada2b, Psmb5, Usp4, Usp15
